# autosomal recessive intellectual developmental disorder 75

Organism: Xenopus tropicalis
Source: Alliance of Genome Resources disease annotations
Evidence codes: IEA electronic annotation

An autosomal recessive intellectual developmental disorder that is characterized by global developmental delay apparent from infancy or early childhood and moderate to profoundly impaired intellectual development and that has material basis in homozygous mutation in the PIDD1 gene on chromosome 11p15.

Associated genes (1):
- pidd1 (p53-induced death domain protein 1): implicated via orthology, IEA based on PIDD1 (Hsa)

Identifier: DOID:0081234
Synonyms: Intellectual Developmental Disorder, Autosomal Recessive 75, with Neuropsychiatric Features and Variant Lissencephaly; MRT75; PIDD1-ASSOCIATED NEURODEVELOPMENTAL DISORDER; PIDD1-related condition; PIDD1-related disorder
Parent terms: is a lissencephaly; is a autosomal recessive intellectual developmental disorder
